generation
Homo sapiens, Harmonizome dataset GeneRIF Biological Term Annotations

The number of cell passages if the organism or organism part that is cultured is unicellular or a cell culture; otherwise the number of generations. (Experimental Factor Ontology, EFO_0000507)

Set type: biological term
Association: gene-biological term associations from literature-supported statements describing functions of genes
Measurement: association by literature curation

Genes (799):
TYROBP, IDH1, SERPIND1, BMPR2, POU1F1, UTF1, TNFRSF21, SERPINA5, SCN3A, RAC2, IL18, HLA-DPA1, GRIN1, CTAG1B, DNMT3B, SERPINB5, SMPD2, GRK2, PSEN2, IL31RA, VDR, IL10, FBH1, ITSN2, PLG,
UQCRB, KRAS, TSG101, SERPINB4, S100B, MELTF, ABCB1, CYC1, SLC5A2, TGFB1I1, FGFR3, PLAUR, MT-CO1, KLK1, INSR, HLA-E, NAT8, ACTR3, INHBA, MAPK3, MIR339, PROC, PLAT, CLU, DNASE1L3,
BMP7, CD1A, SAPCD2, IL17A, CA3, PTK7, DKK1, FRS2, DUSP1, ITGA7, APLP2, CCKAR, RAD51, HSPB2, PARK7, SOD3, HLA-A, CTTN, LUM, F8, MAPK7, KMT2A, TRPM7, MPO, TNFRSF11B,
TNFSF11, GBA2, EPO, PROS1, SMARCA4, IL4, POC1B, LEP, SST, CSF2RA, NUDCD1, STAT3, MAPK14, DDAH1, PRNP, CBS, PSEN1, TBX21, MAD2L1, PARP1, PTGS1, NTHL1, CTSG, MCM2, AICDA,
ADAMTS13, APOC3, BBS5, F2RL3, LILRB4, F2RL2, CYB5A, SRSF1, SALL4, STAT1, CCNO, PCYOX1, FTO, TP73, ERAP1, TGFB1, HSPA5, ACAD9, AGT, ADAM10, ANXA2, SIAH1, RSPH9, CD80, PLA2G4C,
F9, CASP3, ARF6, DEFB4A, BACE1, HSD11B1, NPC1, CD24, CSF1, ADGRE5, FMR1, BIN1, TNFSF4, MKNK2, RAC1, IDO1, CCL24, NRF1, FCRL3, SMARCB1, IL12RB2, RHEB, LRP5, IL16, CSF2,
MYBL2, FGF10, IL1RN, IL11, IFN1@, CDX2, PF4, GPLD1, PLEKHA8, MAD1L1, PLXNB1, MID1, CLCN3, AVP, NOX1, IQCB1, TIRAP, F11, PLK4, POR, CRHR1, FCGR2A, SNAP91, MOV10, MIR210,
BCL2L1, EGR1, F2R, PCSK7, SDCBP, SHC1, AGER, SCN10A, ARHGEF7, PIKFYVE, HIF1A, VCAM1, APOBEC3C, DBX1, ITGB3, WNT5A, KIF5A, DDOST, AHR, KAT6A, SOAT1, MTHFR, CD47, BCAP31, NPPB,
CEACAM20, RANBP1, SERPINB1, HLA-DPB1, PAH, FAS, REST, NT5E, NPC2, HASPIN, TPMT, TGFA, SERPINF1, PTH, PLA2G4A, PLK2, RASA1, FOXM1, TNFSF13B, SACK1D, MRC1, SRA1, CDH3, KIF2C, ZNF143,
AIM2, NTM, APOE, NOS2, SPP1, MAPK1, PTK2, BAIAP2, TSHR, ROCK1, SULT1A1, IFNG, GMNN, HPSE, C5AR1, MFN1, SH2D1A, DGCR8, ZNF205, TRPC4, TNNT2, SESN3, S100A10, BMP4, CXCL12,
BCR, RIGI, SNTA1, PPP2R1A, MAOA, CDC42, BAK1, IL12RB1, MIR574, IL33, MMP10, MUS81, CTSL, LTC4S, CNR1, ERBB2, ISG15, MYBPC3, ENTPD3, WRN, EIF2B5, VWF, USP44, FN1, ITGA5,
SLC6A2, FOS, SCN11A, FLT3LG, MYH7, EIF2AK2, APBA2, ASAH2, EGF, BAX, JAG1, IKBKG, NLRX1, GJB6, TRA, FGFR2, PMS2, GP6, NBN, FURIN, TLR2, ALOX15, P2RY1, CAPN2, F12,
AFF1, GH1, FSHR, GHRL, VASP, BMP2, RB1, PTK2B, GP5, NOL9, CCR5, ISCU, INS, PTGS2, H1-10, SLC25A4, HMOX1, MLANA, ICOS, F3, MC4R, NGLY1, TLR4, MUC5AC, STAU1,
ITGAM, BIRC5, SRC, ITGB1, TSC2, IL13, HSP90B1, ANO1, ATR, GP9, REN, CYP2E1, LGALS1, ABCC11, CAV3, HSPD1, PLD2, SLC38A1, UCN, PDK1, ABL1, DNAJC2, HOXB4, CX3CL1, MAP3K5,
THRA, EWSR1, NOX3, IL23A, GJD3, EIF4EBP1, ACVR2A, VEGFA, NOS3, HGF, VAV1, SRD5A2, IGH, CYP24A1, AR, SYVN1, H2AX, MOCS3, NGF, PRMT1, CD1B, ITGA2B, RUNX1, APC, ALDH1A1,
IL7, PLIN3, HTRA2, PSMB9, ENTPD1, CTNND2, CD1E, GGH, GSAP, MYLK, TP53, GDAP1, F5, ENG, NHERF1, SH3PXD2B, APOBEC3G, CSNK2A1, PLEKHA3, LIPC, IFNA1, STAU2, ABCA1, CDKN1A, SPHK1,
CCR3, LILRB1, OLR1, CCL21, LRP6, IL6R, CD28, GBA1, CXCL8, ATP10A, FPR3, PRODH2, JAK2, SLAMF1, KISS1, NOTCH1, NOXA1, FOXO3, TXNRD1, TGFBI, HRAS, DHX30, DLL1, B2M, DEDD,
NOS1, PLCG1, SERPINB2, MAD2L1BP, MIR448, HESX1, COMT, NCF1C, LIF, APOA1, HLA-DRB1, FDXR, SCGN, CYP11A1, ATP1A1, MAP3K1, MAPK8, DRD2, IFNB1, PRTN3, ONECUT1, FHIT, PXDN, THBS1, MS4A2,
JUN, RET, TSC22D3, NTRK2, PRKCH, NR3C2, ADIPOQ, ADRB2, TSPAN1, ABCG1, CD4, F10, ADGRE2, RAB5A, SPI1, CLEC7A, PIP5K1C, FOXP3, SRSF6, APLP1, NSFL1C, PADI4, AXL, CMA1, TPI1,
CD86, PROP1, CYBB, PNPLA8, PIK3CG, SUMO1, LRRK2, KIF11, MMP7, POLH, ACHE, CTNNB1, PTH1R, ARTN, ADRA1B, F7, HIPK2, IL32, NCF4, NFKBIA, KCNJ2, DDR2, C3, GULP1, ERAP2,
PDE3A, HSD11B2, CALR, TGFB2, P2RY12, SLC6A4, VHL, UMOD, PFKFB4, TNC, BMPR1B, GGT1, ALOX5, BMI1, COL1A1, PRODH, KLKB1, CDK5, SELP, SNAI1, NFKB2, ALOX15B, POU5F1, PRSS2, TLR3,
APOB, TSPO, CD46, ANXA1, TFRC, PTGIR, PTEN, IL12A, MIR222, PLA2G6, TEFM, PDIA2, NOXO1, AKT2, COPS5, MVP, FIS1, GATA1, AURKB, RRM1, CCL2, MADCAM1, SOX10, IL27, POLL,
NGFR, GSTP1, PPARG, ENPP2, APOH, SCN9A, MIR17HG, PICALM, PPARD, TNNI3, LMX1A, CD38, ENGASE, IL6, POLI, ARHGAP5, RELA, IL21, ATP6AP2, ACE, RCC1, CRP, MMP9, MALT1, IL1A,
SLC25A27, C3AR1, STAT5B, CPT1A, ABCA4, APOBEC3H, GHR, NFKB1, PRKCD, IL15, SRRD, C5AR2, TOB2, UCP2, BLVRA, STAT5A, NAT8B, CYGB, AGPS, AGO3, PSMD10, NPTX1, HTR2A, IL1B, TNFSF15,
EGFR, MTOR, CTSD, TXN, ITGB2, CD3E, GSK3B, CCL18, LILRA2, CBL, EP300, PLTP, MMRN1, PRKCQ, IGF2, DROSHA, BRCA1, RANBP9, CRK, GLP1R, RGMA, INHA, NAT1, FNBP1, ORM1,
SELENOW, TERT, MKNK1, CKM, BTG2, ARRB2, DICER1, HLA-B, ELANE, EPS8, NQO1, DNM1, CD40LG, TGM2, TNPO1, OXTR, ATM, CD40, MTRR, LTB4R2, ESR2, GRM5, MAP1B, APP, CR1,
ICAM1, CD200, ADK, NEWENTRY, EBF1, FGF4, SOX2, LCK, P2RY6, EPHX1, GLIS1, NPPC, CYBA, HDAC1, TSC1, SNCA, TLR7, PTPN11, CHRNA7, PIK3CA, NOX4, RAF1, TRAP1, PRKCA, BMPR1A,
EBI3, FKBP5, GNRH1, NCF1, PFKFB3, HSPB1, F2RL1, CD209, MIRLET7G, CPT2, NOD2, SP3, PLN, CCL26, XPC, IGF1, FLT4, EOMES, RARG, LILRB3, PPARGC1A, WNK1, AGTR2, CCL11, MRE11,
CCN4, MAPT, KIR2DL1, ESR1, CSNK1E, NOD1, CDKN2A, B3GALNT1, GRIN2B, GPD2, ACVR1, MBD2, TWIST1, MBL2, TPH2, MMP14, CD34, CHUK, SQSTM1, NCSTN, F2, AGTR1, LTBP1, MMP2, GZMB,
A2M, ARSB, BDNF, CEACAM1, MYC, PLCG2, AKT1, BCL6, FGFR1, SRD5A1, OPCML, EDN1, CD83, AIMP1, C5, RIC3, DSCAM, BCL2L11, MET, MSRB1, TAAR1, TFPI, MIR199A1, ERCC1, GIP,
WNT3A, TF, HERPUD1, CDH5, IL2RA, CDH1, BCL2, RAD50, RELB, STX11, SREBF2, PLAU, NECAB3, ADAM17, SELPLG, SYK, CXCR2, NANOG, TNNC1, RNASE1, CPB2, POC1A, SERPINE1, ARPC2, TBXA2R,
TARDBP, ATP1B1, TNFSF13, FDX1, CCND1, SLC2A5, TPP2, TNF, SMARCA2, CENPA, BCL2L13, CA4, CEP290, BMF, CD44, RARB, SLC9A1, MMP1, SRD5A3, FBXO5, VEGFC, ITM2B, NFE2L2, DLD
